Pathway: Linoleate metabolism
Species: Homo sapiens
Database: EHMN, ConsensusPathDB

Genes (72):
PLA2G4A, GPX1, UGT1A7, CYP1B1, CYP2E1, UGT2B11, CYP4X1, CYP2S1, FADS3, GPX4, CYP4F11, PLA2G2D, PLA2G2A, PLA2G4B, UGT1A6, CYP2A7, PLA2G1B, CYP3A4, UGT2B10, CYP4Z1, FADS2, CYP3A5, CYP2A13, UGT2B4, CYP3A7-CYP3A51P,
GPX7, PLA2G3, CYP2B6, CYP3A43, GPX3, UGT1A1, CYP2C9, CYP4B1, CYP4F8, PLA2G4C, UGT1A3, UGT2B7, GPX6, CYP3A7, EPHX1, PLA2G5, PLA2G10, UGT2B28, CYP2C18, UGT1A4, CYP2J2, PLA2G12A, SLC23A2, PLA2G2E, UGT1A5,
FADS1, CYP19A1, UGT2B15, PTGS2, UGT1A9, UGT1A10, PLA2G12B, CYP2D6, CYP4F12, CYP2C8, JMJD7-PLA2G4B, SLC23A1, CYP2F1, CYP1A1, GPX5, ALOX15, UGT2B17, PLA2G2F, CYP1A2, PTGS1, CYP2A6, EPHX2
